Phenotype: chemical compound accumulation: increased (molybdenum cation)
Species: Saccharomyces cerevisiae S288C
Database: Saccharomyces Genome Database phenotype annotations
Parent terms: is a chemical compound accumulation: increased

Genes whose perturbation gives this phenotype (37):
- FMC1 (Fmc1p): null, systematic mutation set PMID:23151179
- CTR9 (Ctr9p): null, systematic mutation set PMID:23151179
- SPT7 (SAGA histone acetyltransferase complex subunit SPT7): null, systematic mutation set PMID:23151179
- YNL040W (putative alanine--tRNA ligase): null, systematic mutation set PMID:23151179
- MED1 (Med1p): null, systematic mutation set PMID:23151179
- VMA16 (H(+)-transporting V0 sector ATPase subunit c''): null, systematic mutation set PMID:23151179
- RPL42B (60S ribosomal protein eL42 RPL42B): null, systematic mutation set PMID:23151179
- ISW2 (DNA translocase): null, systematic mutation set PMID:23151179
- VMA13 (H(+)-transporting V1 sector ATPase subunit H): null, systematic mutation set PMID:23151179
- HFI1 (Hfi1p): null, systematic mutation set PMID:23151179
- AAH1 (adenine deaminase): null, systematic mutation set PMID:23151179
- FTR1 (high-affinity iron permease FTR1): null, systematic mutation set PMID:23151179
- RPL2B (60S ribosomal protein uL2 RPL2B): null, systematic mutation set PMID:23151179
- PRS4 (ribose phosphate diphosphokinase subunit PRS4): null, systematic mutation set PMID:23151179
- MAP1 (methionine aminopeptidase MAP1): null, systematic mutation set PMID:23151179
- APQ12 (Apq12p): null, systematic mutation set PMID:23151179
- RSM22 (tRNA methyltransferase RSM22): null, systematic mutation set PMID:23151179
- RTF1 (RNA polymerase-associated protein): null, systematic mutation set PMID:23151179
- SKY1 (serine/threonine protein kinase SKY1): null, systematic mutation set PMID:23151179
- SGF73 (deubiquitination module subunit SGF73): null, systematic mutation set PMID:23151179
- YCR095W-A (uncharacterized protein): null, systematic mutation set PMID:23151179
- GLO1 (lactoylglutathione lyase GLO1): null, systematic mutation set PMID:23151179
- GSH2 (glutathione synthase): null, systematic mutation set PMID:23151179
- VMA21 (Vma21p): null, systematic mutation set PMID:23151179
- SPT21 (Spt21p): null, systematic mutation set PMID:23151179
- NRS1 (Nrs1p): null, systematic mutation set PMID:23151179
- FET3 (ferroxidase FET3): null, systematic mutation set PMID:23151179
- PKR1 (Pkr1p): null, systematic mutation set PMID:23151179
- TUP1 (chromatin-silencing transcriptional regulator TUP1): null, systematic mutation set PMID:23151179
- CTR1 (high-affinity Cu transporter CTR1): null, systematic mutation set PMID:23151179
- YMR057C: null, systematic mutation set PMID:23151179
- HSP12 (lipid-binding protein HSP12): null, systematic mutation set PMID:23151179
- FPK1 (serine/threonine protein kinase FPK1): null, systematic mutation set PMID:23151179
- MTM1 (Mtm1p): null, systematic mutation set PMID:23151179
- CYC8 (transcription regulator CYC8): null, systematic mutation set PMID:23151179
- REG1 (protein phosphatase regulator REG1): null, systematic mutation set PMID:23151179
- WHI2 (Whi2p): null, systematic mutation set PMID:23151179
